# fatty acid activation

Organism: Mus musculus
Source: MouseCyc, ConsensusPathDB

Genes (6):
- Acsbg1 (acyl-CoA synthetase bubblegum family member 1)
- Acsbg2 (acyl-CoA synthetase bubblegum family member 2)
- Acsl3 (acyl-CoA synthetase long-chain family member 3)
- Acsl4 (acyl-CoA synthetase long-chain family member 4)
- Acsl5 (acyl-CoA synthetase long-chain family member 5)
- Acsl6 (acyl-CoA synthetase long-chain family member 6)
